Gene set: Argininosuccinic aciduria ORPHA:23
Species: Homo sapiens
Database: Enrichr library Orphanet Augmented 2021
Set type: genes associated with a disease
Resource: http://www.orphadata.org/

Genes (101):
- FAM174C (family with sequence similarity 174 member C)
- NANS (N-acetylneuraminate synthase)
- TTC38 (tetratricopeptide repeat domain 38)
- TEN1 (TEN1 subunit of CST complex)
- ACY1 (aminoacylase 1)
- PEX16 (peroxisomal biogenesis factor 16)
- DDOST (dolichyl-diphosphooligosaccharide--protein glycosyltransferase non-catalytic subunit)
- TUFM (Tu translation elongation factor, mitochondrial)
- DHRS4 (dehydrogenase/reductase 4)
- ETHE1 (ETHE1 persulfide dioxygenase)
- TMEM208 (transmembrane protein 208)
- TMED9 (transmembrane p24 trafficking protein 9)
- SDF4 (stromal cell derived factor 4)
- ACADS (acyl-CoA dehydrogenase short chain)
- AURKAIP1 (aurora kinase A interacting protein 1)
- PGAP6 (post-GPI attachment to proteins 6)
- APEH (acylaminoacyl-peptide hydrolase)
- APRT (adenine phosphoribosyltransferase)
- GALK1 (galactokinase 1)
- DECR2 (2,4-dienoyl-CoA reductase 2)
- NCLN (nicalin)
- ZDHHC12 (zDHHC palmitoyltransferase 12)
- MPG (N-methylpurine DNA glycosylase)
- GMPPB (GDP-mannose pyrophosphorylase B)
- GPAA1 (glycosylphosphatidylinositol anchor attachment 1)
- AKR1A1 (aldo-keto reductase family 1 member A1)
- TMEM141 (transmembrane protein 141)
- CHMP1A (charged multivesicular body protein 1A)
- SLC25A1 (solute carrier family 25 member 1)
- CDK2AP2 (cyclin dependent kinase 2 associated protein 2)
- C8G (complement C8 gamma chain)
- POLR2L (RNA polymerase II, I and III subunit L)
- LMAN2 (lectin, mannose binding 2)
- LMF2 (lipase maturation factor 2)
- SDSL (serine dehydratase like)
- ISOC2 (isochorismatase domain containing 2)
- SLC25A10 (solute carrier family 25 member 10)
- COPE (coat protein complex I subunit epsilon)
- SSNA1 (SS nuclear autoantigen 1)
- SCO2 (synthesis of cytochrome C oxidase 2)
- FKBP2 (FKBP prolyl isomerase 2)
- IFRD2 (interferon related developmental regulator 2)
- PPP1CA (protein phosphatase 1 catalytic subunit alpha)
- P4HB (prolyl 4-hydroxylase subunit beta)
- BRMS1 (BRMS1 transcriptional repressor and anoikis regulator)
- PCK2 (phosphoenolpyruvate carboxykinase 2, mitochondrial)
- F12 (coagulation factor XII)
- SLC67A1 (solute carrier family 67 member 1)
- CORO1B (coronin 1B)
- ADRM1 (ADRM1 26S proteasome ubiquitin receptor)
- ASL (argininosuccinate lyase)
- PLOD3 (procollagen-lysine,2-oxoglutarate 5-dioxygenase 3)
- POR (cytochrome p450 oxidoreductase)
- TMEM120A (transmembrane protein 120A)
- RABGGTA (Rab geranylgeranyltransferase subunit alpha)
- EDF1 (endothelial differentiation related factor 1)
- B4GALT7 (beta-1,4-galactosyltransferase 7)
- FPGS (folylpolyglutamate synthase)
- SLC35C1 (solute carrier family 35 member C1)
- EDEM2 (ER degradation enhancing alpha-mannosidase like protein 2)
- CISD3 (CDGSH iron sulfur domain 3)
- GFUS (GDP-L-fucose synthase)
- YIPF2 (Yip1 domain family member 2)
- ATG101 (autophagy related 101)
- NAPRT (nicotinate phosphoribosyltransferase)
- GLYCTK (glycerate kinase)
- NUDT22 (nudix hydrolase 22)
- HACL2 (2-hydroxyacyl-CoA lyase 2)
- NAGLU (N-acetyl-alpha-glucosaminidase)
- SDF2L1 (stromal cell derived factor 2 like 1)
- AUP1 (AUP1 lipid droplet regulating VLDL assembly factor)
- MOGS (mannosyl-oligosaccharide glucosidase)
- SLC52A2 (solute carrier family 52 member 2)
- DNPEP (aspartyl aminopeptidase)
- YIF1A (Yip1 interacting factor homolog A, membrane trafficking protein)
- PPIB (peptidylprolyl isomerase B)
- GALE (UDP-galactose-4-epimerase)
- DPP3 (dipeptidyl peptidase 3)
- DCXR (dicarbonyl and L-xylulose reductase)
- AGPAT2 (1-acylglycerol-3-phosphate O-acyltransferase 2)
- SIL1 (SIL1 nucleotide exchange factor)
- MYDGF (myeloid derived growth factor)
- ADCK5 (aarF domain containing kinase 5)
- EIF6 (eukaryotic translation initiation factor 6)
- CYB561D2 (cytochrome b561 family member D2)
- MPDU1 (mannose-P-dolichol utilization defect 1)
- FBXL6 (F-box and leucine rich repeat protein 6)
- CIB1 (calcium and integrin binding 1)
- PCYT2 (phosphate cytidylyltransferase 2, ethanolamine)
- LYPLA2 (lysophospholipase 2)
- BCKDK (branched chain keto acid dehydrogenase kinase)
- RASSF7 (Ras association domain family member 7)
- FBXW5 (F-box and WD repeat domain containing 5)
- GMPPA (GDP-mannose pyrophosphorylase A)
- DDT (D-dopachrome tautomerase)
- HSD17B10 (hydroxysteroid 17-beta dehydrogenase 10)
- SLC38A10 (solute carrier family 38 member 10)
- PPP4C (protein phosphatase 4 catalytic subunit)
- ECHS1 (enoyl-CoA hydratase, short chain 1)
- ITPA (inosine triphosphatase)
- TST (thiosulfate sulfurtransferase)
